# LGALS3

Organism: Homo sapiens
Source: miEAA, miRTarBase mature

microRNAs (3):
hsa-miR-128-3p hsa-miR-424-3p hsa-miR-744-5p
